Disease: cholestasis
Species: Homo sapiens
Database: Alliance of Genome Resources disease annotations
Description: A bile duct disease that is characterized by where bile cannot flow from the liver to the duodenum.
Identifier: DOID:13580
Synonyms: bile duct obstruction; bile duct obstructions; bile occlusion; Biliary Stases; biliary stasis; cholestases
Parent terms: is a bile duct disease
Child terms with annotated genes: congenital bile acid synthesis defect (6); ARC syndrome (2); GRACILE syndrome (1); COACH syndrome (3); obstructive jaundice (27); biliary atresia (18); extrahepatic cholestasis (20); intrahepatic cholestasis (111)
Evidence codes: IAGP association of genotype and phenotype; IEA electronic annotation; IEP expression pattern

Associated genes (63):
- ABCB1 (ATP binding cassette subfamily B member 1): marker via orthology, IEA based on Abcb1b (Rno)
- ABCB11 (ATP binding cassette subfamily B member 11): implicated via orthology, IEA based on Abcb11 (Rno)
- ABCB4 (ATP binding cassette subfamily B member 4): implicated, IAGP PMID:26324191 | marker via orthology, IEA based on Abcb4 (Rno) | implicated via orthology, IEA based on Abcb4 (Mmu)
- ABCC2 (ATP binding cassette subfamily C member 2): implicated via orthology, IEA based on Abcc2 (Rno) | marker, IEP PMID:15057744
- ABCC3 (ATP binding cassette subfamily C member 3): marker via orthology, IEA based on Abcc3 (Rno)
- ABCC4 (ATP binding cassette subfamily C member 4 (PEL blood group)): marker via orthology, IEA based on Abcc4 (Rno)
- ABCG5 (ATP binding cassette subfamily G member 5): marker via orthology, IEA based on Abcg5 (Rno)
- ABCG8 (ATP binding cassette subfamily G member 8): marker via orthology, IEA based on Abcg8 (Rno)
- ACE (angiotensin I converting enzyme): marker via orthology, IEA based on Ace (Rno)
- ADAMTS13 (ADAM metallopeptidase with thrombospondin type 1 motif 13): marker via orthology, IEA based on Adamts13 (Rno)
- ADH5 (alcohol dehydrogenase 5 (class III), chi polypeptide): marker via orthology, IEA based on Adh5 (Rno)
- ALB (albumin): marker, IEP PMID:6431134
- ALDH1L1 (aldehyde dehydrogenase 1 family member L1): marker via orthology, IEA based on Aldh1l1 (Rno)
- APOC3 (apolipoprotein C3): marker via orthology, IEA based on Apoc3 (Rno)
- APOE (apolipoprotein E): marker, IEP PMID:19055369
- ARG1 (arginase 1): marker via orthology, IEA based on Arg1 (Rno)
- BMAL1 (basic helix-loop-helix ARNT like 1): marker via orthology, IEA based on Bmal1 (Rno)
- CAT (catalase): implicated via orthology, IEA based on Cat (Rno)
- CD14 (CD14 molecule): marker via orthology, IEA based on Cd14 (Rno)
- CD44 (CD44 molecule (IN blood group)): marker via orthology, IEA based on Cd44 (Rno)
- CFTR (CF transmembrane conductance regulator): marker via orthology, IEA based on Cftr (Rno)
- CLOCK (clock circadian regulator): marker via orthology, IEA based on Clock (Rno)
- COL1A1 (collagen type I alpha 1 chain): marker via orthology, IEA based on Col1a1 (Rno)
- CP (ceruloplasmin): marker, IEP PMID:29523470
- CXCL10 (C-X-C motif chemokine ligand 10): marker, IEP PMID:30507970
- CYP3A4 (cytochrome P450 family 3 subfamily A member 4): marker via orthology, IEA based on Cyp3a2 (Rno)
- CYP3A43 (cytochrome P450 family 3 subfamily A member 43): marker via orthology, IEA based on Cyp3a2 (Rno), Cyp3a23-3a1 (Rno)
- CYP3A5 (cytochrome P450 family 3 subfamily A member 5): marker via orthology, IEA based on Cyp3a2 (Rno), Cyp3a23-3a1 (Rno)
- CYP7A1 (cytochrome P450 family 7 subfamily A member 1): marker via orthology, IEA based on Cyp7a1 (Rno)
- ENG (endoglin): marker via orthology, IEA based on Eng (Rno)
- G6PD (glucose-6-phosphate dehydrogenase): marker via orthology, IEA based on G6pd (Rno)
- GSTM1 (glutathione S-transferase mu 1): implicated via orthology, IEA based on Gstm1 (Rno)
- GSTP1 (glutathione S-transferase pi 1): marker via orthology, IEA based on Gstp1 (Rno)
- HP (haptoglobin): marker via orthology, IEA based on Hp (Rno)
- HPR (haptoglobin-related protein): marker via orthology, IEA based on Hp (Rno)
- ID1 (inhibitor of DNA binding 1): marker via orthology, IEA based on Id1 (Rno)
- IGF1 (insulin like growth factor 1): marker via orthology, IEA based on Igf1 (Rno)
- IL1A (interleukin 1 alpha): marker via orthology, IEA based on Il1a (Rno)
- IL4 (interleukin 4): marker via orthology, IEA based on Il4 (Rno)
- LAMP2 (lysosome associated membrane protein 2): implicated via orthology, IEA based on Lamp2 (Rno)
- MAOB (monoamine oxidase B): marker via orthology, IEA based on Maob (Rno)
- MMP2 (matrix metallopeptidase 2): marker via orthology, IEA based on Mmp2 (Rno)
- NOS3 (nitric oxide synthase 3): marker via orthology, IEA based on Nos3 (Rno)
- NQO1 (NAD(P)H quinone dehydrogenase 1): marker via orthology, IEA based on Nqo1 (Rno)
- NR1H4 (nuclear receptor subfamily 1 group H member 4): marker via orthology, IEA based on Nr1h4 (Rno)
- NR1I2 (nuclear receptor subfamily 1 group I member 2): marker via orthology, IEA based on Nr1i2 (Rno)
- NR1I3 (nuclear receptor subfamily 1 group I member 3): marker via orthology, IEA based on Nr1i3 (Rno)
- OTC (ornithine transcarbamylase): marker via orthology, IEA based on Otc (Rno)
- PDGFB (platelet derived growth factor subunit B): marker via orthology, IEA based on Pdgfb (Rno)
- PRKAA1 (protein kinase AMP-activated catalytic subunit alpha 1): marker via orthology, IEA based on Prkaa1 (Rno)
- PYGM (glycogen phosphorylase, muscle associated): implicated via orthology, IEA based on Pygm (Rno)
- SLC10A1 (solute carrier family 10 member 1): marker via orthology, IEA based on Slc10a1 (Rno)
- SLCO1A2 (solute carrier organic anion transporter family member 1A2): marker via orthology, IEA based on Slco1a4 (Rno)
- SLCO1B1 (solute carrier organic anion transporter family member 1B1): marker via orthology, IEA based on Slco1b2 (Rno)
- SLCO1B3 (solute carrier organic anion transporter family member 1B3): marker via orthology, IEA based on Slco1b2 (Rno)
- SLCO1B7 (solute carrier organic anion transporter family member 1B7 (putative)): marker via orthology, IEA based on Slco1b2 (Rno)
- TIMP1 (TIMP metallopeptidase inhibitor 1): marker via orthology, IEA based on Timp1 (Rno)
- TJP1 (tight junction protein 1): marker via orthology, IEA based on Tjp1 (Rno)
- UNC45A (unc-45 myosin chaperone A): implicated, IAGP
- UTP4 (UTP4 small subunit processome component): implicated, IAGP PMID:12417987
- VPS18 (VPS18 core subunit of CORVET and HOPS complexes): implicated via orthology, IEA based on vps18 (Dre)
- VPS33B (VPS33B late endosome and lysosome associated): implicated, IAGP PMID:15052268
- XDH (xanthine dehydrogenase): marker via orthology, IEA based on Xdh (Rno)

Further genes annotated to more specific terms (159):
ABCA1, ABCD3, ACE2, ACOX2, ADD2, ADD3, ADIPOQ, ADM, AGT, AKR1D1, ALPG, ALPI, ALPL, ALPP, AMACR, ANK1, AQP4, ATP10A, ATP10B, ATP10D, ATP8B1, BCS1L, CA1, CA2, CC2D2A,
CCL2, CCL5, CCN2, CD68, CDKN1A, CENPB, CFH, CPEB1, CPEB4, CRH, CTLA4, CXCL2, CXCL8, CYP27A1, CYP7B1, CYP8B1, DAG1, DLK1, DNASE1, ENTPD1, ENTPD2, EPB42, FAS, FOXP3, GCH1,
GGT1, GJB1, GJB2, GLI2, GPT, HAMP, HDAC3, HHIP, HLA-DQA1, HMGB1, HMGCS2, HMOX1, HNF1A, HSD3B7, ICAM1, IFNG, IL10, IL10RA, IL12A, IL12RB1, IL17F, IL18, IL1B, IL6, IRF5,
JAG1, JAK2, KIF12, KLF1, KRT18, LBP, LBR, LEP, LEPR, LGALS1, LTC4S, MAP3K14, MAS1, MIR145, MIR155, MIR21, MIR223, MMP13, MMP3, MMP9, MSN, MUC2, MYO5B, NFE2L2, NOS2,
NOTCH2, NR0B2, NR3C1, NUP62, OPRM1, PCNA, PDE5A, PDGFRB, PPARGC1A, PSKH1, PTEN, PTN, RELA, REN, RHOA, ROCK2, RPGRIP1L, RPS6KB1, SELL, SEMA7A, SETD7, SHH, SLC22A1, SLC22A2, SLC25A12,
SLC25A13, SLC25A18, SLC4A1, SLC4A10, SLC4A11, SLC4A2, SLC4A3, SLC4A4, SLC4A5, SLC4A7, SLC4A8, SLC4A9, SLC51A, SLCO1C1, SOD2, SOX17, SPINT1, SPINT2, SPP1, SPTA1, SPTB, STAT4, TGFB1, TJP2, TLR9,
TMEM67, TNF, UCP2, USP53, VDR, VEGFA, VIPAS39, ZC3H12A, ZFYVE19
